Organism: Homo sapiens
Source: Enrichr library Rummagene transcription factors
Set type: gene sets mined from supplementary tables of open-access papers
Resource: https://rummagene.com/

Genes (10):
AKT3, ARHGAP35, HPRT1, MAPK1, MAT2B, RAB12, RNF6, U2SURP, UNKL, VANGL1

Gene set: PMC3369932-pgen.1002751.s016.pdf-0-HLF HLF
Study: PMC3369932
